Organism: Homo sapiens
Source: ChEA3 tissue library, colon
Content: genes co-expressed with the factor in samples of this tissue

Co-expressed genes (300):
ZNF626, EGFEM1P, RP11-551L14.4, FAM153B, ZNF542P, MR1, MROH2B, CDK4P1, ZNF385D, TCEANC2, TPTEP1, ZDHHC15, KARS1P3, GRM7, EFHC1, ZNF284, SYNE1, KCNH5, DDX25, NEGR1, ZNF93, RP11-382D8.5, CADM2, BTBD7P1, AOX3P,
CEP126, LRRC2, CLLU1, ZNF285, ZNF785, FYB2, LRRC72, SCRG1, LINGO2, ARHGEF9, GRM6, CFAP221, SANBR, IZUMO2, ALG14, TOGARAM2, CACNB4, SLFN12L, CUBNP1, EML6, ZNF568, CNTNAP4, RGSL1, GBP1P1, ZNF234,
APOL4, MMP16, RP11-9J18.1, RP13-580B18.1, FOXP1, PDE11A, CTCFL, NTRK3, AMER3, CHST12, SLC22A2, CCDC144BP, KIR3DX1, MTRFR, PPP2R2B, ERVW-1, C2orf81, LUZP2, VWA5B1, AGBL1, SLFN12, LMOD3, ZNF677, L3MBTL4, TEX26,
PINLYP, CNBD1, LINC02898, FGF13, CYB5R4, UNC45B, MCF2L2, MAGI2, ZNF835, ZIK1P1, RP11-312B18.1, HOOK3, DNMT3A, CDH12, ZNF471, UNC13C, ZFP82, CRYBB2P1, XKR5, MRPS17P1, TCAF2, ZNF99, CTD-2554C21.2, GALR1, MPPED2,
KCTD19, TMEM233, RPS4XP5, NABP1, PGBD4, INO80C, FBXO15, EPPIN, C1orf146, KCNA7, SLITRK5, CACNA1A, LCMT2, SLC1A6, BPIFC, ABCA9, TMEM232, KIF6, ZNF480, ANKRD20A3P, YWHAQP5, RP11-510I21.1, SLC12A3, HRH4, CFAP251,
SPATA6L, AC008132.13, SV2B, TTC28, RP11-484L7.1, SNTG1, CTD-3105H18.18, GOLGA8IP, KLRD1, FRRS1L, WHAMMP2, MTCO3P21, BNIPL, KB-1980E6.2, AC013470.8, PCDHA9, CYCTP, USP8, C16orf82, ZMAT4, ZNF826P, ZNF419, OPA3, ZNF493, PPM1K,
TPTE2P2, ADAM29, LDHAL6A, LCLAT1, CTD-2062F14.2, ANKRD30A, ZNF382, APOOL, ZNF780A, HNRNPA1P54, CLN5, OR4C2P, TSPAN10, ABHD1, ZYG11A, RILPL1, CCDC169, ZNF813, KRTAP9-6, PABPC1P11, VN2R3P, TTC39B, KCNMB3, CCDC30, CCDC144A,
INTS4P1, RP11-793H13.12, ST8SIA5, NTMT2, ALG11, GRIK2, GPR137C, PLA2G2C, SMARCE1P5, WDR17, ZKSCAN3, PCDHGA10, MTND1P3, SPTLC3, CASP14, ZC3H11D, DYNAP, AKR1B15, TTC7B, PCDHA4, RP11-21G15.1, ZNF225, SRARP, SULT1C5P, SLC26A5,
RP11-20E23.1, NPFFR1, TET1P1, ZNF667, PKD1L2, TYR, RP11-484L7.2, TEX35, ZNF470, CD300LD, TRAPPC3L, AC008072.1, CNTN6, AC000367.1, KIN, OR10AE1P, RP11-241F15.3, TRPM8, BSND, OR4A49P, CFAP69, ASPA, SCN3B, INSYN1, RP11-453N18.1,
ELSPBP1, KCNB1, TRIM49, SEPTIN12, OR4K2, RP11-462B18.1, NEK5, USHBP1, ARHGAP28, SV2C, PLEKHD1, CYP46A1, SLC30A8, TIGD1, C2orf92, RPL21P135, ZNF445, RP11-111M22.2, RP5-1000K24.2, CSPG4P12, GADL1, CLNK, RP11-317B3.2, HTRA4, DRC7,
POPDC1, UGT2A3P7, GLB1L3, CYP17A1, CATIP, FOXL2NB, SLC6A11, DSEL, PCDHB16, TRIM64DP, ZNF83, OR4A2P, NOPCHAP1, PCSK2, ADAM32, METTL6, TPTE, KCNV1, GTF2IP11, SRD5A1, CCL16, DRC8, CCDC122, SEL1L2, RP11-4M23.7,
RP11-451G4.2, SPAM1, PIGB, RHD, SCAND2P, KCNU1, LRRC69, SLC6A15, PRAMEF31P, RP11-454P7.3, TRMT9B, PPP5D1P, RP11-574M7.1, CA14, OPRM1, CFLAR, CIROZ, SLC7A14, TBC1D7, ZNF333, CNDP1, RP11-46P12.1, LDHAL6CP, AC073987.2, CYP4F8

Transcription factor: ZNF880 (zinc finger protein 880)
